Set: Adult onset autosomal dominant leukodystrophy
Species: Homo sapiens
Database: Enrichr library DisGeNET
Set type: genes associated with a disease
Resource: https://www.disgenet.org

Genes (9):
- CALM1 (calmodulin 1)
- CALM2 (calmodulin 2)
- CALM3 (calmodulin 3)
- CAMKMT (calmodulin-lysine N-methyltransferase)
- KRIT1 (KRIT1 ankyrin repeat containing)
- LMNB1 (lamin B1)
- NCAM1 (neural cell adhesion molecule 1)
- POU2F1 (POU class 2 homeobox 1)
- SLC22A1 (solute carrier family 22 member 1)
